USF1 (upstream transcription factor 1)
Homo sapiens, ChEA3 tissue library, urinary

Content: genes co-expressed with the factor in samples of this tissue

Co-expressed genes (300):
TTC3P1, SYNJ1, PCBP3, DSCR8, TRPM2, DNAJC28, SSR4P1, C21orf140, MAP3K7CL, GAPDHP16, POLR2CP1, USP25, ABCG1, DSTNP1, WDR4, AP000275.65, SNX19P3, AP000322.53, CH507-396I9.3, YBEY, LOC102723475, SLC5A3, SMIM11B, AP000295.9, CH507-9B2.9,
DSCAM, CH507-9B2.5, RWDD2B, POFUT2, EPCIP, CH507-9B2.1, PDE9A, NCAM2, TRAPPC10, RSPH1, RBMX2P1, DYRK1A, PRDM15, SMIM11, RP11-432N13.2, GRIK1, TMPRSS3, FAM3B, CCT8P1, LCA5L, SH3BGR, AP001506.1, BACH1, UBASH3A, KCNE2,
IL10RB, CLDN14, EVA1C, MSANTD2, KRTAP27-1, OLIG1, SPATC1L, HSF2BP, IGSF5, PRMT2, RBPMSLP, RBM11, PKNOX1, LRRC3, S100B, CLIC6, CH507-9B2.4, SLC19A1, TCP10L, HUNK, PDXK, SOD1P3, DIP2A, KRTAP26-1, ITSN1,
SRSF9P1, VPS26C, KCNE1, ETS2, ADARB1, USP16, BTF3P12, RPSAP64, RPL12P9, TIMM9P2, KRTAP13-6P, TEKT4P2, MRPL39, CHODL, CBR3, LLPHP2, LTN1, HLCS, IFNAR1, UMODL1, SETD4, SUMO3, HEMK2, IFNAR2, PCP4,
RIMKLBP1, GAPDHP14, BACE2, METTL21AP1, RPS26P4, SLX9, IFNGR2, EXOSC3P1, SPATA20P1, ATP5MFP1, MEMO1, RP11-340I6.6, SIM2, MCM3AP, RP11-305O4.2, DNMT3L, GET1, CBR1, C2CD2, JAM2, AGPAT3, FDX1P2, SON, TMEM50B, AP000275.64,
DOP1B, EXOSC3, RPL18AP2, HMGN1P2, DONSON, MORC3, OLIG2, NEK4P1, CH507-9B2.3, PIGP, C21orf91, PSMG1, RPS26P5, UFC1, RNGTTP1, RP11-382J24.2, TEKT4, AF121897.4, MTCYBP21, USF1P1, ITGB2, NCSTNP1, URB1, MRPL51P2, CYYR1,
AF165138.7, PCBP2P1, RPS9P1, FBXW11, H2BC1, RP11-2H8.3, RIPPLY3, POLR2C, SLC37A1, ELAVL3, FBXW11P1, BRWD1, ANKRD34C, AC004022.8, PWP2, DSCR4, HMGN1P36, APP, ERG, NLK, RP11-51E20.1, SNRPGP4, NRIP1, CFAP410, AL356585.1,
AL356585.2, MAPK6P3, MIS18A, CYCSP41, AP000563.2, RP11-63A23.2, AIRE, ICOSLG, TMPRSS2, KRTAP22-2, H2AZP3, HSPA13, PCNT, BTF3P6, PSMD4P1, RP5-877J2.1, TIAM1, RPS5P2, RPL3P1, SCAF4, CFAP298, RP11-718M20.5, DPRXP5, VDAC2P1, RIMKLBP2,
RP11-139E19.2, ERLEC1P1, KRTAP20-1, CLDN8, KRTAP19-8, BTG3, PAXBP1, DEDD, TMEM97P1, H2AZP1, KCNJ15, SNRPGP13, GABPA, SLC25A15, SLC25A15P5, TUBA3C, RPL23P2, RPS20P1, C21orf58, RPL34P3, RRP1, LSS, BP-2171C21.6, AP001425.14, MYL6P1,
SLC6A6P1, NDE1P2, SOD1, PTTG1IP, MRAP, KRTAP20-3, TPTE, MTND6P21, KRTAP6-3, THUMPD1P1, KRTAP8-2P, RNF6P1, KRTAP19-6, ZNF299P, KRTAP6-1, KRTAP20-4, RP11-252I14.2, TFF3, TSPEAR, RPL37P4, KRTAP25-1, RP11-45M22.4, RP11-438N5.2, KRTAP7-1, AL662852.1,
AL929561.1, BX248413.1, CR388407.1, CR547123.1, CR933783.1, VN1R8P, TCP10L2, KRTAP20-2, RP11-43P5.1, KRTAP21-3, HMGN1P14, DEFB123, RPS3AP46, MTND5P1, AP000244.11, TUBAP1, EIF4A1P8, AC019181.3, AL354822.1, RP3-352A20.1, KRTAP11-1, RCAN1, ZNF688, ZBTB21, HSPD1P7,
RAB12, GATD3, MRPS6, MTRES1, MAPK6P2, PRM1, TCP10L3, KRTAP24-1, TIMM9, TNP1, BX072566.1, CELF4, RPL39P40, RPS5P3, TEX44, PPM1B, SLC25A48, RP11-454L9.2, RUNX1, H2AC1, CH507-152C13.3, LIPI, CXADRP2, KRTAP13-1, RP11-350G24.2
